Organism: Homo sapiens
Source: Enrichr library Rare Diseases AutoRIF ARCHS4 Predictions
Set type: genes associated with a disease
Resource: https://amp.pharm.mssm.edu/geneshot/

Genes (200):
A1CF, AADAC, ABCB11, ABCB4, ABCC6, ABCG5, ABCG8, ACAA1, ACOT12, ACOX2, ACSL1, ACSM2A, ACSM2B, ACSM5, ADH1A, ADH1C, ADH4, ADH6, AFM, AGXT, AGXT2, AKR1C4, ALB, ALDH4A1, AMBP,
AMDHD1, ANG, ANGPTL3, AOX1, APCS, APOA5, APOC1, APOC2, APOC3, APOC4-APOC2, APOF, APOH, ARG1, ASGR2, ASL, BAAT, BHMT, BHMT2, C1RL, C2, C3, C3P1, C4A, C4B, C4BPA,
C5, C6, C8A, C8B, C9, CES1, CFB, CFH, CFHR1, CFHR2, CFHR3, CFHR4, CFHR5, CPB2, CYP27A1, CYP2A6, CYP2B6, CYP2C18, CYP2C8, CYP2C9, CYP2D6, CYP2E1, CYP4A11, CYP4A22, CYP4F2,
CYP4F3, CYP8B1, DPYS, EHHADH, ENTPD5, EPHX1, F11, F12, F13B, F2, F5, F7, F9, FCGRT, FCN2, FGA, FGB, FGG, FGL1, FMO3, FMO5, FTCD, FURIN, G6PC1, GBP7,
GCKR, GJB1, GLYAT, GLYATL1, GLYCTK, GNMT, GYS2, H6PD, HABP2, HAO1, HAO2, HGD, HGFAC, HNF4A, HP, HPD, HPN, HPR, HPX, HRG, HSD17B6, IL13RA1, INHBC, ITIH1, ITIH3,
ITIH4, KNG1, LPA, LRG1, MASP2, MAT1A, MBL2, MGAT1, MST1, MTND4P20, NAT2, NR1H4, NR1I2, NUCB1, OGFR, ORM1, ORM2, OSGIN1, OTC, PAH, PCK1, PCK2, PGLYRP2, PLA2G12B, PLG,
PLGLB2, PON1, POR, PROC, PRODH2, RBP4, RBP5, RP4-608O15.3, RP5-966M1.6, RXRA, SAA4, SDS, SEC16B, SELENOP, SEPHS2, SERPINA1, SERPINA4, SERPINC1, SERPIND1, SERPINF2, SHMT1, SLC10A1, SLC22A1, SLC22A7, SLC25A47,
SLC27A2, SLC28A1, SLC2A2, SLC38A3, SLCO1B1, TAT, TDO2, TF, TFR2, TMBIM1, TMEM127, TMEM176A, TMPRSS6, TMT1A, UGT1A3, UGT1A4, UGT1A9, UGT2B10, UGT2B15, UGT2B4, UGT2B7, UROC1, VNN1, VTN, WDR81

Gene set: Hyperbilirubinemia type 2
